# Abnormal Mitochondrial Shape MP:0011633

Organism: Mus musculus
Source: Enrichr library MGI Mammalian Phenotype Level 4 2024
Set type: genes associated with a phenotype
Resource: http://www.informatics.jax.org/

Genes (18):
Adgrg6, Chchd2, Cisd2, Col6a3, Dguok, Dnm2, Lrrk2, Mtfmt, Ndufa13, Npc1, Opa1, Ryr1, Slc8a1, Stmn2, Them5, Tlr2, Tmem70, Vps35
